# medial ventral subperineurial glial cell

Organism: Drosophila melanogaster
Source: Alliance of Genome Resources curated wild-type expression

Surface-associated, subperineurial glial cell located on the ventral surface of the embryonic/larval ventral nerve cord, and lies more medially than the lateral ventral subperineurial glial cell. In the abdominal segments, it lies 50% along the antero-posterior axis and 30-50% along the medio-lateral axis, but it lies slightly more medially in the thoracic segments. It develops from the NB5-6 neuroblast (Beckervordersandforth et al., 2008).

Genes expressed here (11):
- bero (belly roll): (dorsal closure stage, RNA in situ) PMID:18296030; (embryonic stage 14, RNA in situ) PMID:18296030; 5 more
- CG3168 (uncharacterized protein): (embryonic stage 15, RNA in situ) PMID:18296030; (embryonic stage 16, RNA in situ) PMID:18296030; 1 more
- ftz (fushi tarazu): (embryonic stage 16, in situ reporter) PMID:18296030; (dorsal closure stage, in situ reporter) PMID:18296030; 11 more
- fz3 (frizzled 3): (embryonic stage 14, in situ reporter) PMID:18296030; (embryonic stage 13, in situ reporter) PMID:18296030; 2 more
- H15 (H15): (embryonic stage 15, in situ reporter) PMID:18296030; (dorsal closure stage, in situ reporter) PMID:18296030; 5 more
- moody (moody): (embryonic stage 15, RNA in situ) PMID:18296030; (embryonic stage 14, RNA in situ) PMID:18296030; 2 more
- Ntan1 (N-terminal amidohydrolase 1): (embryonic stage 16, in situ reporter) PMID:18296030; (embryonic stage 15, in situ reporter) PMID:18296030; 1 more
- pain (painless): (embryonic stage 16, RNA in situ) PMID:18296030; (embryonic stage 14, RNA in situ) PMID:18296030; 1 more
- svp (seven up): (embryonic stage 13, in situ reporter) PMID:18296030; (embryonic stage 14, in situ reporter) PMID:18296030; 2 more
- wg (wingless): (embryonic stage 13, in situ reporter) PMID:18296030; (embryonic stage 14, in situ reporter) PMID:18296030; 2 more
- zfh1 (Zn finger homeodomain 1): (embryonic stage 14, immunohistochemistry) PMID:18296030; (embryonic stage 16, immunohistochemistry) PMID:18296030; 2 more

Identifier: FBbt:00001290
Synonyms: MV-SPG
Parent terms: is a embryonic/larval CNS subperineurial glial cell; is a ectodermal derivative; part of larval ventral nerve cord
